Structure: somatic neuron
Species: Caenorhabditis elegans
Database: WormBase anatomy annotations
Description: neuron of the somatic nervous system.
Identifier: WBbt:0006752
Parent terms: is a neuron; part of somatic nervous system
Child terms with annotated genes: ventral cord neuron (2650); nerve ring neuron (7312)
Further genes annotated only to more specific terms: 7621

Genes expressed here (3):
- alg-1 (Protein argonaute-1): WBPaper00040911 | enriched, WBPaper00029359
- alg-2 (Protein argonaute-1): WBPaper00040911
- ccch-1 (C3H1-type domain-containing protein): WBPaper00038444 | enriched, WBPaper00029359

Genes expressed here: WBPaper00032329 (22):
let-7 lin-4 mir-2 mir-228 mir-231 mir-234 mir-241 mir-242 mir-268 mir-392 mir-51 mir-52 mir-53 mir-54 mir-56 mir-57 mir-59 mir-71 mir-76 mir-82 mir-83 mir-90

Genes expressed here: WBPaper00026667 (7):
apa-2, did-2, fshr-1, glb-10, pacs-1, tap-1, wwp-1

Genes expressed here: WBPaper00042184 (12):
- ins-1 (Insulin-like peptide INSL5)
- ins-10 (INSulin related)
- ins-15 (INSulin related)
- ins-17 (Insulin-like peptide 17)
- ins-18 (INSulin related)
- ins-26 (INSulin related)
- ins-28 (INSulin related)
- ins-30 (INSulin related)
- ins-4 (putative insulin-like peptide beta-type 1)
- ins-5 (Putative insulin-like peptide beta-type 6)
- ins-7 (Insulin-like peptide 7;putative insulin-like peptide beta-type 4)
- ins-8 (INSulin related)

Genes expressed here: enriched, WBPaper00029359 (382):
abt-4, abts-1, acdh-11, acl-8, acr-15, add-1, adk-1, adss-1, agr-1, ags-3, ajm-1, aldo-1, alh-6, alr-1, amt-3, anmt-1, anp-1, arf-1, asm-1, atf-6, atg-16.1, atg-18, atn-1, atp-1, atp-2,
B0280.7, bbs-2, bcat-1, bec-1, best-24, bet-1, bltp-2, bris-1, btbd-10, C03A3.2, C05D11.5, C08B6.8, C17H11.6, C27D8.4, C32F10.8, C50D2.2, C50D2.7, cap-1, casy-1, cbp-1, ccdc-149, cct-2, cdf-1, cdh-4, ceh-23,
ceh-33, ceh-48, cerk-1, cfim-1, clic-1, clp-1, clp-9, cmk-1, cnnm-3, col-129, copa-1, copb-1, cpna-2, crim-1, csn-5, cul-3, cwc-15, cyn-7, dct-6, ddr-2, dgk-4, dis-3, dlat-1, dnj-11, dnj-7,
dsh-1, dyf-11, dyla-1, dyn-1, eat-17, egl-3, egli-1, eif-3.B, eif-3.E, eif-3.H, eif-3.L, enol-1, epc-1, epn-1, erd-2.1, erp-44.1, exp-2, F07B7.13, F09E5.3, F09G2.8, F10E7.5, F11F1.1, F13B12.1, F19B6.1, F20D6.11,
F35A5.8, F35D11.3, F46H5.4, F52D10.2, fbl-1, fhod-1, flwr-1, folt-1, frl-1, frm-4, fubl-1, gana-1, gck-2, gdh-1, gfat-1, gid-1, gid-8, glna-2, got-1.2, gpa-10, gpc-1, gpd-2, gpx-5, grd-10, grd-13,
grd-14, gsp-2, gspd-1, haf-7, haly-1, hel-1, hex-1, hlh-1, hmg-1.2, hmg-11, hpo-11, hrg-13, hsp-110, ida-1, idha-1, idhb-1, idpp-12, ifc-2, ife-2, ift-20, ipp-5, isp-1, K04F10.2, K09A9.6, K10B3.1,
kars-1, kdin-1, kel-3, ketn-1, kin-18, kin-19, larp-1, ldb-1, let-19, let-2, let-721, let-756, let-92, lgc-34, lgc-37, lim-4, lim-8, lin-1, lin-11, lin-39, lip-1, lron-14, lrp-2, maea-1, mask-1,
mboa-1, mce-1, mdt-8, mec-4, metl-1, mgrn-1, mig-38, miz-1, mkk-4, mksr-1, mlp-1, mrp-5, mrpl-16, mrpl-20, mrpl-40, mrps-17, mthf-1, mtl-1, mtr-4, mtss-1, mvk-1, myo-2, myo-5, nas-25, nath-10,
nck-1, ndua-5, nekl-3, nex-2, ngp-1, nhl-1, nhr-183, nhr-219, nhr-226, nhr-41, nhr-47, nhr-58, nhr-63, nnt-1, nol-6, nra-4, nrd-1, nstp-4, ntl-2.1, nucb-1, osm-1, ost-1, pak-2, paqr-2, par-1,
pat-10, pat-12, pat-3, pcca-1, pccb-1, pdfr-1, pdhb-1, pgm-1, pgp-2, phac-1, phy-2, pkc-2, pkn-1, plc-1, pld-1, pmp-5, ppk-1, ppk-2, pptr-2, pqbp-1.1, ptb-1, ptl-1, ptr-19, qua-1, R07E5.7,
R07G3.8, R11F4.1, R53.4, rab-6.2, rap-2, rbm-28, rbm-39, rer-1, rgef-1, rgl-1, rhr-1, rnf-145, rpl-17, rpl-18A, rpl-19, rpl-23, rpl-32, rpl-38, rpm-1, rps-23, rpsa-1, rpt-3, rpy-1, rsp-8, rtfo-1,
rund-1, sad-1, sams-3, scav-3, sdha-1, sec-61.G, semo-1, serp-1.1, sft-4, sfxn-1.5, siah-1, sir-2.2, slo-2, sma-2, snb-1, snr-5, snt-4, sod-3, sqst-1, sre-6, srh-11, srlf-1, sta-1, stdh-1, sti-1,
stn-1, sup-12, T04A6.1, T04B2.3, T09B4.8, T09F3.2, T12A2.3, T22C1.6, T22D1.3, tag-243, tax-6, tbc-10, tbc-11, tceb-3, tdo-2, tent-5, tiar-1, tig-2, tin-44, tmed-10, tns-1, tpa-1, tre-2, tre-3, trhr-1,
trmt-10C.2, tsg-101, tsn-1, tsp-8, ttm-5, ttyh-1, twk-6, uggt-1, uig-1, unc-10, unc-101, unc-104, unc-119, unc-26, unc-33, unc-41, unc-43, unc-52, unc-53, unc-54, unc-57, unc-78, unc-89, unc-94, unc-98,
usp-39, vdac-1, vha-12, vha-13, vha-15, vha-16, vig-1, vit-6, vps-13A, vps-45, W01A11.1, W05H12.1, W08F4.3, xbx-1, xnp-1, Y32H12A.1, Y32H12A.8, Y43F4A.1, Y47G6A.7, Y54G11A.7, Y54G2A.18, Y59C2A.2, Y69A2AR.18, Y73E7A.3, Y73F4A.2,
Y75B7AR.1, Y82E9BR.3, yop-1, zag-1, zipt-17, zipt-7.1, ZK792.4
